Organism: Homo sapiens
Source: Harmonizome dataset GO Biological Process Annotations
Set type: biological process
Association: gene-biological process associations from curated gene annotations
Measurement: association by literature curation

Genes (13):
- BNIP3 (BCL2 interacting protein 3)
- DHODH (dihydroorotate dehydrogenase (quinone))
- DNM1L (dynamin 1L)
- FIS1 (fission, mitochondrial 1)
- INF2 (inverted formin 2)
- LRRK2 (leucine rich repeat kinase 2)
- MARCHF5 (membrane associated ring-CH-type finger 5)
- MFF (mitochondrial fission factor)
- MIEF1 (mitochondrial elongation factor 1)
- MIEF2 (mitochondrial elongation factor 2)
- MUL1 (mitochondrial E3 ubiquitin protein ligase 1)
- PINK1 (PTEN induced kinase 1)
- PRKN (parkin RBR E3 ubiquitin protein ligase)

Set: regulation of mitochondrial fission
Any process that modulates the rate, frequency or extent of mitochondrial fission. Mitochondrial fission is the division of a mitochondrion within a cell to form two or more separate mitochondrial compartments. (Gene Ontology, GO_0090140)
Link: http://amigo.geneontology.org/amigo/term/GO:0090140
